Organism: Schizosaccharomyces pombe
Source: Gene Ontology annotations
Aspect: molecular function
Evidence codes: ISS sequence or structural similarity

Genes annotated directly (1):
- abh1 (alpha-ketoglutarate-dependent dioxygenase): enables, ISS

GO term: tRNA demethylase activity
Catalysis of the removal of a methyl group from one or more positions within a tRNA molecule.
Identifier: GO:1990984
Parent terms: is a oxidative RNA demethylase activity; is a catalytic activity, acting on a tRNA
